Organism: Mus musculus
Source: DIANA-TarBase v9

Targets supported by HITS-CLIP (8):
Arhgap10, Dpp8, Itpr1, Osm, Rgl2, Sik2, Ube2k, Vps54

microRNA: mmu-miR-6360
